GOBP_RETINOIC_ACID_METABOLIC_PROCESS
Homo sapiens, MSigDB 2026.2.Hs, GO biological process

retinoic acid metabolic process

Exact source: GO:0042573

Members (35):
- ADH1A (alcohol dehydrogenase 1A (class I), alpha polypeptide)
- ADH1B (alcohol dehydrogenase 1B (class I), beta polypeptide)
- ADH1C (alcohol dehydrogenase 1C (class I), gamma polypeptide)
- ADH6 (alcohol dehydrogenase 6 (class V))
- ADH7 (alcohol dehydrogenase 7 (class IV), mu or sigma polypeptide)
- AKR1C3 (aldo-keto reductase family 1 member C3)
- ALDH1A1 (aldehyde dehydrogenase 1 family member A1)
- ALDH1A2 (aldehyde dehydrogenase 1 family member A2)
- ALDH1A3 (aldehyde dehydrogenase 1 family member A3)
- ALDH8A1 (aldehyde dehydrogenase 8 family member A1)
- AOX1 (aldehyde oxidase 1)
- BCO2 (beta-carotene oxygenase 2)
- CYP1A1 (cytochrome P450 family 1 subfamily A member 1)
- CYP26A1 (cytochrome P450 family 26 subfamily A member 1)
- CYP26B1 (cytochrome P450 family 26 subfamily B member 1)
- CYP26C1 (cytochrome P450 family 26 subfamily C member 1)
- CYP27C1 (cytochrome P450 family 27 subfamily C member 1)
- CYP2C18 (cytochrome P450 family 2 subfamily C member 18)
- CYP2C8 (cytochrome P450 family 2 subfamily C member 8)
- CYP2S1 (cytochrome P450 family 2 subfamily S member 1)
- CYP2W1 (cytochrome P450 family 2 subfamily W member 1)
- CYP3A4 (cytochrome P450 family 3 subfamily A member 4)
- CYP3A5 (cytochrome P450 family 3 subfamily A member 5)
- CYP3A7 (cytochrome P450 family 3 subfamily A member 7)
- DHRS3 (dehydrogenase/reductase 3)
- DHRS9 (dehydrogenase/reductase 9)
- PRMT3 (protein arginine methyltransferase 3)
- RBP1 (retinol binding protein 1)
- RDH10 (retinol dehydrogenase 10)
- SCPEP1 (serine carboxypeptidase 1)
- UGT1A1 (UDP glucuronosyltransferase family 1 member A1)
- UGT1A3 (UDP glucuronosyltransferase family 1 member A3)
- UGT1A7 (UDP glucuronosyltransferase family 1 member A7)
- UGT1A8 (UDP glucuronosyltransferase family 1 member A8)
- UGT1A9 (UDP glucuronosyltransferase family 1 member A9)
